Organism: Mus musculus
Source: Gene Ontology annotations
Aspect: molecular function
Evidence codes: EXP inferred from experiment; IBA biological aspect of ancestor; IDA direct assay; IEA electronic annotation; ISO sequence orthology; ISS sequence or structural similarity

Genes annotated directly (15):
- Ccl5 (C-C motif chemokine ligand 5): enables, IEA; ISO
- Ccr1 (C-C motif chemokine receptor 1): enables, ISO
- Ccr1l1 (C-C motif chemokine receptor 1 like 1): enables, ISO
- Gdpd5 (glycerophosphodiester phosphodiesterase domain containing 5): enables, ISS
- Plcb1 (phospholipase C, beta 1): enables, IDA PMID:9762362; IEA; ISS; IBA; 1 more
- Plcb3 (phospholipase C, beta 3): enables, IDA (has output 1,2-diacyl-sn-glycerol; has output 1D-myo-inositol 1,4,5-trisphosphate(6-)) PMID:9188725; IEA; ISS; IBA; 1 more
- Plcb4 (phospholipase C, beta 4): enables, IEA
- Plcd3 (phospholipase C, delta 3): enables, EXP PMID:21187285; IEA; IBA; ISO
- Plce1 (phospholipase C, epsilon 1): enables, EXP PMID:12752375; IEA; ISS; IBA; 1 more
- Plcg1 (phospholipase C, gamma 1): enables, EXP PMID:8615781; IEA; ISS; IBA; 1 more
- Plcg2 (phospholipase C, gamma 2): enables, EXP PMID:8615781; IEA; ISS; IBA; 1 more
- Plch2 (phospholipase C, eta 2): enables, EXP PMID:15899900; IEA; ISS; IBA; 1 more
- Plcl1 (phospholipase C-like 1): enables, IEA; IBA
- Plcl2 (phospholipase C-like 2): enables, IEA; IBA
- Plcz1 (phospholipase C, zeta 1): enables, IDA PMID:14701816; EXP PMID:16000311; IEA; IBA; 1 more

Genes annotated directly: enables, IEA; ISS; IBA; ISO (4):
Plcb2, Plcd1, Plcd4, Plch1

GO term: phosphatidylinositol-4,5-bisphosphate phospholipase C activity
Catalysis of the reaction: a 1,2-diacyl-sn-glycero-3-phospho-(1D-myo-inositol-4,5-bisphosphate) + H2O = 1D-myo-inositol 1,4,5-trisphosphate + a 1,2-diacyl-sn-glycerol + H+.
Identifier: GO:0004435
Synonyms: 1-phosphatidylinositol-4,5-bisphosphate phosphodiesterase activity; phosphatidylinositol-4,5-bisphosphate phospholipase C-type activity
Parent terms: is a C-type glycerophospholipase activity
